Curated Gene Ontology annotations of one organism
Evidence codes: IPI physical interaction

cytokine receptor binding (molecular function, GO:0005126)
- A4GRE3 (Macrophage migration inhibitory factor): enables, IPI with UniProtKB:P04233 PMID:17567581

Organism: Ancylostoma ceylanicum
